Distal tubule cells, Kidney
Mus musculus, singleCellBase

Subtypes: Collecting duct principal cells; Convoluted tubule cells
Papers: Single-cell transcriptomics of 20 Mouse organs creates a Tabula Muris | Single cell analysis of the developing Mouse kidney provides deeper insight into marker gene expression and ligand-receptor crosstalk | Single-Cell Profiling Reveals Sex, Lineage, and Regional Diversity in the Mouse Kidney | Single cell transcriptomics of Mouse kidney transplants reveals a myeloid cell pathway for transplant rejection | Targeting fibroblast growth factor 23-responsive pathways uncovers controlling genes in kidney mineral metabolism
Tissue: Kidney

Markers, PMID 30283141 (3):
- Aqp2 (aquaporin 2)
- Kcne1 (potassium voltage-gated channel, Isk-related subfamily, member 1)
- Scnn1a (sodium channel, nonvoltage-gated 1 alpha)

Markers, PMID 31118232 (1):
- Slc12a1 (solute carrier family 12, member 1)

Markers, PMID 31118232 (1):
Slc12a1

Markers, PMID 31689386 (3):
Calb1, Slc12a1, Slc12a3

Markers, PMID 32970632 (2):
- Calb1 (calbindin 1)
- Slc12a3 (solute carrier family 12, member 3)

Markers, PMID 33159963 (1):
Slc12a3
